Organism: Gallus gallus
Source: miRDB v6.0
Method: targets predicted by MirTarget, scored from 50 to 100; a score above 80 is most likely real

Predicted targets, score 80 to 90 (5):
- C15orf62 (C15orf62 homolog)
- LOC100859906 (CDP-diacylglycerol--serine O-phosphatidyltransferase-like)
- LOC101751279 (keratin-associated protein 10-4-like)
- OPN4 (opsin 4)
- PPHLN1 (periphilin 1)

Transcript models since retired from RefSeq, score 80 or more (5):
- XM_004948609
- XM_004948610
- XM_015287980
- XM_015297238
- XM_015298387

microRNA: gga-miR-1767
